SNAP91 (Homo sapiens): relations recorded in curated interaction databases

SNAP91 interacts with ABI2 (IntAct/BioGRID) [PMID 32296183]; ACIN1 (BioGRID) [PMID 22939629]; AMPH (HPRD) [PMID 17762867]; ANKRD52 (BioGRID) [PMID 33961781]; AP1B1 (BioGRID) [PMID 12538641]; AP2A2 (HPRD) [PMID 10430869]; AP2B1 (HPRD) [PMID 12732633]; AP2M1 (HPRD) [PMID 17762867]; ARF6 (BioGRID) [PMID 16413285]; ASNS (BioGRID) [PMID 33961781]; ATG9A (BioGRID) [PMID 34369648]; BIN1 (HPRD) [PMID 17762867]; BRCA1 (BioGRID) [PMID 33961781]; BRIP1 (BioGRID) [PMID 33961781]; CAMSAP2 (BioGRID) [PMID 33961781]; CDCA8 (IntAct/BioGRID) [PMID 26186194, 28514442]; CLTC (BioGRID) [PMID 10748223]; CLTCL1 (BioGRID) [PMID 33961781]; DCAF5 (BioGRID) [PMID 33961781]; DENND1A (HPRD) [PMID 17762867]; DGUOK (IntAct/BioGRID) [PMID 26186194, 28514442, 33961781]; DNAAF2 (IntAct/BioGRID) [PMID 26186194, 28514442, 33961781]; DNAJC5 (IntAct/BioGRID) [PMID 29997244]; EPN1 (HPRD) [PMID 17762867]; EPS15 (BioGRID/HPRD) [PMID 12807910, 17762867, 33961781].
SNAP91 interacts with ERBB2 (IntAct/BioGRID) [PMID 31980649]; ERBB3 (IntAct/BioGRID) [PMID 31980649]; ERBB4 (IntAct/BioGRID) [PMID 31980649]; FGFR1 (IntAct/BioGRID) [PMID 35384245]; GEM (IntAct/BioGRID) [PMID 32296183]; GLE1 (IntAct) [PMID 32814053]; GMNN (BioGRID) [PMID 33961781]; GPM6A (BioGRID) [PMID 33961781]; HAX1 (IntAct/BioGRID) [PMID 26186194, 28514442, 33961781]; JUN (IntAct) [PMID 25609649]; MAPT (IntAct) [PMID 32812023, 35063084]; MIB1 (BioGRID) [PMID 33961781]; MIPOL1 (IntAct/BioGRID) [PMID 32296183]; MIS18A (BioGRID) [PMID 33961781]; MLPH (BioGRID) [PMID 33961781]; NECAP1 (HPRD) [PMID 17762867]; NTMT1 (BioGRID) [PMID 33961781]; NUFIP1 (IntAct/BioGRID) [PMID 26186194, 28514442, 33961781]; OGT (HPRD) [PMID 8063760]; PCM1 (BioGRID) [PMID 33961781]; PEX5 (BioGRID) [PMID 33961781]; PICALM (BioGRID) [PMID 33961781]; PKM (IntAct) [PMID 24606918]; PLCG1 (HPRD) [PMID 11779129]; RABEP1 (BioGRID) [PMID 33961781].
SNAP91 interacts with RABGEF1 (BioGRID) [PMID 33961781]; RB1CC1 (BioGRID) [PMID 33961781]; RET (BioGRID) [PMID 33961781]; SENP3 (BioGRID) [PMID 33961781]; SETDB1 (BioGRID) [PMID 33961781]; SPRED1 (IntAct) [PMID 32814053]; SYNJ1 (HPRD) [PMID 17762867]; TFRC (BioGRID) [PMID 34709727]; TRAF3IP1 (IntAct/BioGRID) [PMID 17043677, 31413325]; TRIM44 (BioGRID) [PMID 33961781]; TUBA1B (HPRD) [PMID 12750376]; UBB (BioGRID) [PMID 33961781]; VCL (BioGRID) [PMID 33961781].